Disease: Lafora disease 1
Species: Homo sapiens
Database: Alliance of Genome Resources disease annotations
Description: A Lafora disease that has material basis in homozygous or compound heterozygous mutation in the EPM2A gene on chromosome 6q24.
Identifier: DOID:0070660
Synonyms: EPM2A; EPM2A-related condition; MELF1; myoclonic epilepsy of Lafora 1; progressive myoclonic epilepsy 2A
Parent terms: is a Lafora disease
Evidence codes: IAGP association of genotype and phenotype

Associated genes (1):
- EPM2A (EPM2A glucan phosphatase, laforin): implicated, IAGP
